Disease: ARC syndrome
Species: Rattus norvegicus
Database: Rat Genome Database disease ontology annotations
Description: A syndrome that is characterized by congenital joint contractures, renal tubular dysfunction, cholestasis, severe failure to thrive, ichthyosis and a defect in platelet alpha-granule biogenesis and that has material basis in homozygous or compound heterozygous mutation in the VPS33B gene or homozygous or compound heterozygous mutation in the VIPAR gene on chromosome 14q24.3.
Identifier: DOID:0050763
Synonyms: ARCS; arthrogryposis multiplex congenita, renal dysfunction, and cholestasis; arthrogryposis, renal dysfunction, and cholestasis; Arthrogryposis, renal dysfunction and cholestasis (ARC) syndrome; ARTHROGRYPOSIS, RENAL DYSFUNCTION, AND CHOLESTASIS SYNDROME; arthrogryposis-renal dysfunction-cholestasis
Parent terms: is a autosomal recessive disease; is a arthrogryposis multiplex congenita; is a kidney failure; is a cholestasis; is a syndrome
Child terms with annotated genes: arthrogryposis, renal dysfunction, and cholestasis 1 (2); arthrogryposis, renal dysfunction, and cholestasis 2 (1)
Evidence codes: ISO sequence orthology; ISS sequence or structural similarity

Genes annotated directly (2):
- Vps33b (VPS33B, late endosome and lysosome associated): ISO from CTD; ISS from MouseDO
- Vipas39 (VPS33B interacting protein, apical-basolateral polarity regulator, spe-39 homolog): ISO from CTD PMID:20190753; ISO from ClinVar PMID:20190753; ISS from MouseDO

Further genes annotated to more specific terms (1):
- Fbn1 (fibrillin 1)
